# ZNF837 (zinc finger protein 837)

Organism: Homo sapiens
Source: ChEA3 tissue library, adipose
Content: genes co-expressed with the factor in samples of this tissue

Co-expressed genes (300):
RPUSD1, DDX49, VPS37D, ABHD8, PYCR3, HPS6, NCLN, UFSP1, FAM53A, GJD3, B3GALT6, ZNHIT2, ARMC6, TPGS1, TTLL12, TLCD1, MAPK12, TIGD5, ABHD16B, SPHK2, ZNF771, TBL3, FBXW9, DEAF1, FAAP100,
AP2A1, CCDC85B, OGFR, SLC66A1, SNPH, VAX2, EXOSC4, COPE, MRPS12, LRRC41, ANKRD13B, COMMD5, TSEN34, YIF1B, ADRM1, ZNF787, GCAT, POLD2, GNB1L, RHBDL1, JMJD4, SCAP, NR2F6, C8orf82, SARS2,
CTU1, TRAF7, ECE2, PARS2, ENDOG, ADCK5, RNF40, SNAP47, ATAD3A, YIF1A, UBTD1, DOLPP1, PDF, C1orf53, SLX9, ANKRD24, BSG, PGAP6, RPS2P32, ALG12, CDK5, RAB40C, BLOC1S4, DVL2, DPP3,
SAC3D1, ST6GALNAC4, APRT, ANTKMT, B9D1, PIAS4, SPINDOC, NUDT16L1, FRMD8, BCAT2, ZNF672, RAC3, MBD3, MRM1, BOP1, TIMM13, PSMD3, RPUSD2, IRF2BP1, CIAO3, HYAL3, TMEM161A, TARBP2, AC004967.7, PTDSS2,
MON1A, ISOC2, MTFP1, NECAB3, VPS18, ENTR1, B3GAT3, EVI5L, SIRT6, ANKRD9, MPG, PUSL1, BORCS6, ZMYND19, PIERCE1, SLC39A3, FASTKD4, CBX8, LONP1, RRP9, TAF6L, NRL, TMEM115, TWF2, SELENOO,
NACC1, DNAAF8, DOLK, DDX28, STK32C, TSSC4, RHBDD3, FLYWCH2, AARS2, SCAND1, XXYLT1, HACL2, TMEM177, SLC27A4, MRPL4, YIPF2, TIMM44, SBF1, THOP1, LSM4, PTGES2, APEH, ZBTB42, SIGMAR1, PPP2R1A,
PPP1R14B, ESRRA, DNAJA3, SHBG, GAMT, POP7, PAOX, AP2S1, FARSA, ABCB8, LARS2, POLRMT, UQCC4, ZNF668, TMED1, PCYT2, CCDC71, AC129492.1, PPP1R37, ALDOA, MAP6D1, ECSIT, NOC2L, EIPR1, STK11,
LMAN2, MRPL28, TM9SF1, TMEM250, DDA1, POLRMTP1, MRPL37, METRN, RPP25L, LRRC45, CFAP119, LRRC47, MAP2K2, DHX30, HSPBP1, SLC2A6, IZUMO4, ALG1, DVL1, DNAAF5, CDKN2A, NCDN, PACSIN3, PEX10, COA4,
PSMG3, C1QBP, RP11-573D15.1, MCRIP2, DOHH, ELK1, FASTK, SIL1, PITPNM1, AP1S1, FBXO46, ATP5MF-PTCD1, FIBP, SLC25A11, CHLSN, TMEM129, DNAJC5, MACROD1, GLTPD2, FBXL15, AJM1, MLST8, PANK4, SCYL1, HACD1,
RUVBL2, TIMM22, LYPLA2, PPP1R3F, POMGNT1, SLC25A1, TEKTIP1, PUF60, RPP40, SCO2, CSNK1G2, FPGS, DNAJC11, EFNA4, ASL, RP5-994D16.12, DUS3L, DGCR6L, BBLN, ACOT8, GEMIN7, SLC61A1, ZNF579, ATG4D, GPSM1,
SLC38A12, NAIF1, CDC34, ARHGEF18, RSPH9, TBL2, TBCC, PGP, SPSB2, TP53RK, SLC25A22, CYSRT1, VPS25, ENTPD6, MRPS16, MEX3D, MPST, TMEM223, PWWP2B, HSD11B1L, MPV17L2, THAP4, PEX6, JOSD2, FAHD1,
MVK, TST, NICOL1, SMPD2, PRR22, RABEP2, KCNK7, RRP1, ADISSP, TUFM, MRPS34, DIABLO, TRAP1, CCDC78, UQCRFS1P1, AEN, TRMT61A, TPRA1, ATPAF2, DDX31, PPAN, SLC52A2, THAP11, SLC33A2, CPTP
